Organism: Gallus gallus
Source: Gene Ontology annotations
Aspect: biological process
Evidence codes: IBA biological aspect of ancestor; IEA electronic annotation; ISS sequence or structural similarity

Genes annotated directly (4):
- TPCN2 (two pore segment channel 2): involved in, IBA; IEA
- RCAN3 (RCAN family member 3): involved in, IEA; IBA
- RCAN1 (regulator of calcineurin 1): involved in, IEA; IBA
- AVPR2C (arginine vasopressin receptor 2C): involved in, ISS

Genes annotated directly: involved in, IBA (18):
- A0A8V0ZI85
- ACKR4 (atypical chemokine receptor 4)
- CCR2 (C-C motif chemokine receptor 2)
- CCR4 (C-C motif chemokine receptor 4)
- CCR5 (C-C motif chemokine receptor 5)
- CCR8L (C-C chemokine receptor 8 like)
- CCR9 (C-C motif chemokine receptor 9)
- CXCR4 (C-X-C motif chemokine receptor 4)
- CXCR5 (C-X-C motif chemokine receptor 5)
- CXCRL (C-X-C motif chemokine receptor-like)
- KSR2 (kinase suppressor of ras 2)
- LAT2 (linker for activation of T cells family member 2)
- NCALD (neurocalcin delta)
- PPP1R19B (protein phosphatase 1 regulatory subunit 19B)
- PPP1R19L (protein phosphatase 1 regulatory subunit 9 like)
- PPP1R9A (protein phosphatase 1 regulatory subunit 9A)
- SAMD14 (sterile alpha motif domain containing 14)
- XCR1 (X-C motif chemokine receptor 1)

Genes annotated directly: involved in, IEA (25):
RYR2, GRIK3, MCOLN1, GRIN2B, EDNRB, TNFSF11, GRIN1, RCAN2, ITPR1, ITPR3, MCOLN2, BNIP1, P2RX4, LOC101748756, RYR3, CCL20, CATSPER4, LRRK2, PLCG1, NMUR1, ITPR2, TRPA1, AGTR1, MCU, TRPM2

Further genes annotated to more specific terms (22):
- ANK2 (ankyrin 2)
- NFATC2 (nuclear factor of activated T-cells 2)
- GSTO2 (glutathione S-transferase omega 2)
- A0A3Q3ASC7
- NFATC3 (nuclear factor of activated T-cells 3)
- CAMKK1 (calcium/calmodulin dependent protein kinase kinase 1)
- CACNA1C (calcium voltage-gated channel subunit alpha1 C)
- CALM2 (calmodulin 2)
- CASQ2 (calsequestrin 2)
- PPP3CB (protein phosphatase 3 catalytic subunit beta)
- PPP3R1 (protein phosphatase 3 regulatory subunit B, alpha)
- DMD (dystrophin)
- CLIC2 (chloride intracellular channel 2)
- NFATC1 (nuclear factor of activated T-cells 1)
- CALM1 (calmodulin 1)
- ADGRB2 (adhesion G protein-coupled receptor B2)
- PPP3CA (protein phosphatase 3, catalytic subunit, alpha isozyme)
- CALML3 (calmodulin like 3)
- ATP2A2 (ATPase sarcoplasmic/endoplasmic reticulum Ca2+ transporting 2)
- ATP1B1 (ATPase Na+/K+ transporting subunit beta 1)
- FKBP1A (FK506 binding protein 1A)
- NFAT5 (nuclear factor of activated T-cells 5)

GO term: calcium-mediated signaling
Any intracellular signal transduction in which the signal is passed on within the cell via calcium ions.
Identifier: GO:0019722
Synonyms: calcium ion signaling; calcium signaling; calcium signalling; calcium-mediated signalling
Parent terms: is a intracellular signaling cassette
Child terms with annotated genes: regulation of cardiac muscle contraction by calcium ion signaling (11); regulation of skeletal muscle contraction by calcium ion signaling (2); CAMKK-AMPK signaling cascade (1); calcineurin-mediated signaling (12)
